Organism: Homo sapiens
Source: Human Phenotype Ontology gene annotations

Genes with this phenotype in their diseases (19):
- HRG (histidine rich glycoprotein): hereditary thrombophilia due to congenital histidine-rich (poly-L) glycoprotein deficiency (OMIM:613116)
- PRSS1 (serine protease 1): hereditary chronic pancreatitis (OMIM:167800)
- RFT1 (RFT1 glycolipid translocator homolog): RFT1-CDG (ORPHA:244310, frequent)
- SLC2A10 (solute carrier family 2 member 10): arterial tortuosity syndrome (OMIM:208050)
- TET2 (tet methylcytosine dioxygenase 2): Primary myelofibrosis (ORPHA:824, occasional)
- F12 (coagulation factor XII): Congenital factor XII deficiency (ORPHA:330, occasional)
- MPI (mannose phosphate isomerase): MPI-CDG (ORPHA:79319, frequent); MPI-congenital disorder of glycosylation (OMIM:602579)
- CALR (calreticulin): Primary myelofibrosis (ORPHA:824, occasional)
- MTHFR (methylenetetrahydrofolate reductase): Homocystinuria due to methylene tetrahydrofolate reductase deficiency (ORPHA:395, occasional)
- PIK3CA (phosphatidylinositol-4,5-bisphosphate 3-kinase catalytic subunit alpha): CLOVES syndrome (ORPHA:140944, occasional)
- RHAG (Rh associated glycoprotein): Overhydrated hereditary stomatocytosis (ORPHA:3203, occasional)
- BMPR2 (bone morphogenetic protein receptor type 2): pulmonary hypertension, primary, 1 (OMIM:178600, frequent)
- CTRC (chymotrypsin C): hereditary chronic pancreatitis (OMIM:167800)
- MYH9 (myosin heavy chain 9): macrothrombocytopenia and granulocyte inclusions with or without nephritis or sensorineural hearing loss (OMIM:155100)
- PRSS2 (serine protease 2): hereditary chronic pancreatitis (OMIM:167800)
- CFTR (CF transmembrane conductance regulator): hereditary chronic pancreatitis (OMIM:167800)
- JAK2 (Janus kinase 2): polycythemia vera (OMIM:263300); Primary myelofibrosis (ORPHA:824, occasional)
- SPINK1 (serine peptidase inhibitor Kazal type 1): hereditary chronic pancreatitis (OMIM:167800)
- MPL (MPL proto-oncogene, thrombopoietin receptor): Primary myelofibrosis (ORPHA:824, occasional)

Genes in whose patients this phenotype was looked for and not seen (1):
- PLG (plasminogen): hypoplasminogenemia (OMIM:217090, 0/2)

Further genes annotated to more specific terms (193):
ABCC9, ACTC1, ACTN2, ACVR1, ACVRL1, ADA2, AEBP1, AGGF1, AKT1, ALG6, ANKRD1, BAG3, BAG5, BCOR, C4A, CAP2, CASR, CBS, CCR1, CD46, CD55, CFH, CFI, CITED2, CPA1,
CRYAB, CSRP3, CTLA4, CTNNB1, DES, DMD, DOLK, DSG2, DSP, ENG, EPAS1, EPOR, ERAP1, F13A1, F2, F5, F8, F9, FAS, FCGR2C, FGA, FGB, FGG, FHL2, FIP1L1,
FKTN, FLNC, GATA4, GATA5, GATA6, GATAD1, GDF2, GET3, GJA5, GNA14, GNAQ, HABP2, HAND2, HBB, HELLPAR, HLA-B, HLA-DPA1, HLA-DPB1, HLA-DRB1, IDH1, IDH2, IFNGR1, IL10, IL12A, IL12A-AS1,
IL23R, IL6ST, IRF2BP2, JPH2, KCNA5, KCNE1, KCNE2, KCNJ2, KCNJ3, KCNJ5, KCNN4, KCNQ1, KIF11, KIF20A, KLRC4, LAMA4, LDB3, LIPA, LMNA, LMOD2, LPIN1, MAN2B2, MEFV, MET, MMACHC,
MT-CO1, MT-CO3, MT-CYB, MTRR, MYBPC3, MYH6, MYH7, MYL4, MYPN, NABP1, NEXN, NFS1, NKX2-5, NKX2-6, NLRC4, NOTCH1, NPM1, NPPA, NRAP, NUMA1, NUP155, OBSCN, P4HA2, PDE11A, PDGFRA,
PGM1, PIEZO1, PIGA, PIGM, PITX2, PLN, PML, PMM2, PPCS, PRDM16, PRDX1, PRKAR1A, PROC, PRORP, PROS1, PRTN3, PSEN1, PSEN2, PSKH1, PTH1R, PTPN22, RAF1, RARA, RASA1, RBM20,
RPL3L, RYR1, SAA1, SCN1B, SCN2B, SCN3B, SCN4B, SCN5A, SDHA, SERPINC1, SERPIND1, SGCD, SH2B3, SLC4A1, SMAD4, STAT3, STAT4, STAT5B, TAF1A, TAFAZZIN, TBL1XR1, TCAP, TGFB2, THBD, THPO,
TLL1, TLR4, TMPO, TNNC1, TNNI3, TNNT2, TP53, TPM1, TRPV6, TTN, TTR, TXNRD2, UBA1, UBAC2, VCL, VEZF1, VHL, ZBTB16

Phenotype: Abnormal thrombosis
Venous or arterial thrombosis (formation of blood clots) of spontaneous nature and which cannot be fully explained by acquired risk (e.g. atherosclerosis).
Identifier: HP:0001977
Synonyms: Abnormal blood clot; Abnormal blood clotting
Parent terms: is a Abnormality of blood and blood-forming tissues
Child terms with annotated genes: Thromboembolism (102); Peripheral thrombosis (4); Arterial thrombosis (33); Venous thrombosis (86); Disseminated intravascular coagulation (30); Left ventricular thrombus (1)
